GO term: axon extension involved in axon guidance
Species: Canis lupus familiaris
Database: Gene Ontology annotations
Description: The long distance growth of a single cell process, that is involved in the migration of an axon growth cone, where the migration is directed to a specific target site by a combination of attractive and repulsive cues.
Identifier: GO:0048846
Parent terms: is a axon extension; part of axon guidance
Aspect: biological process
Evidence codes: IEA electronic annotation; ISS sequence or structural similarity

Genes annotated directly (1):
- ALCAM (activated leukocyte cell adhesion molecule): involved in, ISS

Genes annotated directly: involved in, IEA (4):
NRP2 SEMA3F SLIT1 SLIT3
